# resistance to chemicals: decreased (cyclohexamide)

Organism: Nakaseomyces glabratus CBS 138
Source: Candida Genome Database phenotype annotations

Genes whose perturbation gives this phenotype (1):
- PDR1 (drug-responsive transcription factor PDR1): null, haploid, classical genetics PMID:16078083

Parent terms: is a resistance to chemicals: decreased
